Gene list: Dextrorphan O-glucuronide
Species: Homo sapiens
Database: Harmonizome dataset HMDB Metabolites of Enzymes
Link: http://www.hmdb.ca/metabolites/HMDB10341
Set type: metabolite
Association: protein-metabolite associations by manual literature curation
Measurement: association by literature curation

Genes (18):
UGT2A1, UGT1A4, UGT1A5, UGT2B7, UGT1A8, UGT2B17, UGT1A3, UGT1A6, UGT2B4, UGT2B28, UGT1A10, GUSB, UGT1A7, UGT2A3, UGT2B15, UGT1A1, UGT1A9, UGT2B11
